Gene list: PSG2
Species: Homo sapiens
Database: Harmonizome dataset Pathway Commons Protein-Protein Interactions
Description: pregnancy specific beta-1-glycoprotein 2. The human pregnancy-specific glycoproteins (PSGs) are a family of proteins that are synthesized in large amounts by placental trophoblasts and released into the maternal circulation during pregnancy. Molecular cloning and analysis of several PSG genes has indicated that the PSGs form a subgroup of the carcinoembryonic antigen (CEA) gene family, which belongs to the immunoglobulin superfamily of genes. Members of the CEA family consist of a single N domain, with structural similarity to the immunoglobulin variable domains, followed by a variable number of immunoglobulin constant-like A and/or B domains. Most PSGs have an arg-gly-asp (RGD) motif, which has been shown to function as an adhesion recognition signal for several integrins, in the N-terminal domain (summary by Teglund et al., 1994 [PubMed 7851896]). For additional general information about the PSG gene family, see PSG1 (MIM 176390).[supplied by OMIM, Oct 2009] (NCBI Entrez Gene Database, 5670)
Link: http://www.ncbi.nlm.nih.gov/gene/5670
Set type: interacting protein
Association: protein-protein associations from low-throughput or high-throughput protein-protein interaction data
Measurement: association by data aggregation

Genes (2):
PWP1, SMAD4
